Organism: Danio rerio
Source: Alliance of Genome Resources disease annotations
Evidence codes: IEA electronic annotation

Associated genes (1):
- cftr (CF transmembrane conductance regulator): implicated via orthology, IEA based on CFTR (Hsa), Cftr (Rno)

Further genes annotated to more specific terms (1):
- adgrg2a (adhesion G protein-coupled receptor G2a)

Disease: congenital bilateral absence of vas deferens
A male infertility that is characterized by bilateral absence of the vas deferens resulting in obstroctive azoospermia and male infertility.
Identifier: DOID:0111862
Synonyms: absence of vas deferens; absent vasa; CAVD; CBAVD; congenital absence of vas deferens; congenital aplasia of vas deferens
Parent terms: is a X-linked monogenic disease; is a physical disorder; is a azoospermia
Child terms with annotated genes: X-linked congenital bilateral absence of vas deferens (1); autosomal recessive congenital bilateral absence of vas deferens (1)
